Organism: Homo sapiens
Source: Enrichr library Rummagene kinases
Set type: gene sets mined from supplementary tables of open-access papers
Resource: https://rummagene.com/

Genes (25):
PRPH2 RD3 RPE65 KCNJ13 GDF6 IMPDH1 CABP4 CCT2 NMNAT1 LCA5 DTHD1 TULP1 RPGRIP1 LRAT CRB1 OTX2 IQCB1 AIPL1 SPATA7 CEP290 GUCY2D RDH12 CRX IFT38 IFT140

Gene set: PMC8961674-Table2.XLSX-Leber Congenital amaurosis-Genes HS MAP3K14
Study: PMC8961674
